# GO0000079 regulation of cyclin dependent protein kinase activity

Organism: Homo sapiens
Source: miEAA, miRWalk GO mature

microRNAs (153):
hsa-let-7a-5p, hsa-let-7b, hsa-let-7b-5p, hsa-let-7c-5p, hsa-let-7e-5p, hsa-let-7f-5p, hsa-let-7i-5p, hsa-miR-1-3p, hsa-miR-100-5p, hsa-miR-103a-3p, hsa-mir-106a, hsa-miR-106a-5p, hsa-mir-106b, hsa-miR-106b-5p, hsa-miR-107, hsa-miR-10b-5p, hsa-miR-122-5p, hsa-miR-1229-3p, hsa-miR-124-3p, hsa-miR-125a-5p, hsa-miR-125b-5p, hsa-miR-126-3p, hsa-miR-1260b, hsa-miR-1301-3p, hsa-miR-132-3p,
hsa-miR-141-3p, hsa-miR-142-3p, hsa-miR-144-3p, hsa-miR-145-5p, hsa-miR-146a-5p, hsa-miR-146b-5p, hsa-miR-148a-3p, hsa-miR-148b-3p, hsa-miR-151a-3p, hsa-miR-155-5p, hsa-miR-15a-5p, hsa-miR-15b-5p, hsa-miR-16-5p, hsa-miR-17-3p, hsa-miR-17-5p, hsa-miR-181a-5p, hsa-miR-181b-5p, hsa-miR-182-5p, hsa-miR-183-5p, hsa-miR-185-5p, hsa-miR-18a-3p, hsa-miR-18a-5p, hsa-miR-190a-5p, hsa-miR-192-5p, hsa-miR-193b-3p,
hsa-miR-195-5p, hsa-miR-196a-5p, hsa-miR-196b-5p, hsa-miR-197-3p, hsa-miR-198, hsa-miR-199a-3p, hsa-miR-199a-5p, hsa-miR-19a-3p, hsa-miR-19b-3p, hsa-miR-200a-3p, hsa-miR-200b-3p, hsa-miR-200c-3p, hsa-miR-204-5p, hsa-miR-208a-3p, hsa-miR-208b-3p, hsa-miR-20a-5p, hsa-miR-20b-5p, hsa-miR-21-5p, hsa-miR-212-3p, hsa-miR-214-3p, hsa-miR-215-5p, hsa-miR-216a-5p, hsa-miR-217-5p, hsa-miR-218-5p, hsa-miR-22-3p,
hsa-miR-221-3p, hsa-miR-222-3p, hsa-miR-23a-3p, hsa-miR-23b-3p, hsa-miR-24-3p, hsa-miR-25-3p, hsa-miR-26a-5p, hsa-miR-26b-5p, hsa-miR-27b-3p, hsa-miR-28-5p, hsa-miR-296-3p, hsa-miR-296-5p, hsa-miR-298, hsa-miR-299-5p, hsa-miR-29a-3p, hsa-miR-29b-3p, hsa-miR-29c-3p, hsa-miR-302a-3p, hsa-miR-30a-5p, hsa-miR-30b-5p, hsa-miR-30c-5p, hsa-miR-32-5p, hsa-miR-3200-3p, hsa-miR-331-3p, hsa-miR-335-5p,
hsa-miR-339-5p, hsa-miR-342-5p, hsa-miR-345-5p, hsa-miR-34a-5p, hsa-miR-34b-5p, hsa-miR-34c-5p, hsa-miR-361-3p, hsa-miR-363-3p, hsa-miR-372-3p, hsa-miR-374a-5p, hsa-miR-374b-5p, hsa-miR-375-3p, hsa-miR-379-5p, hsa-miR-421, hsa-miR-423-3p, hsa-miR-423-5p, hsa-miR-424-5p, hsa-miR-425-5p, hsa-miR-449a, hsa-miR-449b-5p, hsa-miR-484, hsa-miR-494-3p, hsa-miR-501-5p, hsa-miR-503-5p, hsa-miR-504-5p,
hsa-miR-505-5p, hsa-miR-515-3p, hsa-miR-519a-3p, hsa-miR-519b-3p, hsa-miR-519c-3p, hsa-miR-519d-3p, hsa-miR-519e-3p, hsa-miR-520a-3p, hsa-miR-520b-3p, hsa-miR-520h, hsa-miR-572, hsa-miR-615-3p, hsa-miR-639, hsa-miR-654-3p, hsa-miR-657, hsa-miR-7-5p, hsa-miR-877-3p, hsa-miR-877-5p, hsa-miR-9-5p, hsa-miR-92a-1-5p, hsa-miR-92a-3p, hsa-miR-92b-3p, hsa-miR-93-5p, hsa-miR-941, hsa-miR-942-5p,
hsa-miR-96-5p, hsa-miR-98-5p, hsa-miR-99a-5p
